Organism: Gallus gallus
Source: Gene Ontology annotations
Aspect: molecular function
Evidence codes: IBA biological aspect of ancestor; IEA electronic annotation

Genes annotated directly (1):
- PLD6: enables, IBA; IEA

GO term: cardiolipin phospholipase D activity
Catalysis of the reaction: a cardiolipin + H2O = a 1,2-diacyl-sn-glycero-3-phospho-(1'-sn-glycerol) + a 1,2-diacyl-sn-glycero-3-phosphate + H(+).
Identifier: GO:0035755
Parent terms: is a D-type glycerophospholipase activity
